Organism: Rattus norvegicus
Source: miEAA, GO Annotations indirect mature

microRNAs (1):
rno-miR-214-3p

microRNA set: NADH metabolic process (GO:0006734)
